Organism: Candida albicans SC5314
Source: Gene Ontology annotations
Aspect: cellular component
Evidence codes: IBA biological aspect of ancestor

Genes annotated directly (1):
- SPO7: part of, IBA

GO term: Nem1-Spo7 phosphatase complex
A protein serine/threonine phosphatase complex that is involved in nuclear envelope organization, and contains proteins known in budding yeast as Nem1p and Spo7p.
Identifier: GO:0071595
Parent terms: is a protein serine/threonine phosphatase complex; is a membrane protein complex; part of nuclear outer membrane-endoplasmic reticulum membrane network
